GTF2E2
Homo sapiens, miEAA, NPInter mature

microRNAs (30):
hsa-miR-7-2-3p, hsa-miR-30c-1-3p, hsa-miR-363-3p, hsa-miR-888-3p, hsa-miR-4325, hsa-miR-25-3p, hsa-miR-4279, hsa-miR-509-3p, hsa-miR-507, hsa-miR-4268, hsa-miR-19b-1-5p, hsa-miR-367-3p, hsa-miR-557, hsa-miR-9-3p, hsa-miR-92b-3p, hsa-miR-30a-3p, hsa-miR-32-3p, hsa-miR-30d-3p, hsa-miR-19a-3p, hsa-miR-335-3p, hsa-miR-2052, hsa-miR-92a-1-5p, hsa-miR-30e-3p, hsa-miR-298, hsa-miR-450b-3p,
hsa-miR-100-3p, hsa-miR-19b-2-5p, hsa-miR-548b-3p, hsa-miR-30b-3p, hsa-miR-766-3p
